mitochondrial ATP-gated potassium channel activity
Sus scrofa, Gene Ontology annotations

Enables the ATP-dependent diffusion of a potassium ion across the mitochondrial inner membrane.

Identifier: GO:0062156
Synonyms: mitochondrial potassium channel activity; mitoK-ATP activity
Parent terms: is a potassium channel activity; is a ATP-gated ion channel activity; is a ligand-gated monoatomic cation channel activity
Aspect: molecular function
Evidence codes: IEA electronic annotation

Genes annotated directly (1):
- CCDC51 (coiled-coil domain containing 51): enables, IEA
